Cryptococcosis
Homo sapiens, Enrichr library Rare Diseases GeneRIF Gene Lists

Set type: genes associated with a disease
Resource: https://www.ncbi.nlm.nih.gov/gene/about-generif

Genes (31):
- EZR (ezrin)
- PTK2 (protein tyrosine kinase 2)
- IL13 (interleukin 13)
- SEC14L1 (SEC14 like lipid binding 1)
- PLAUR (plasminogen activator, urokinase receptor)
- CD44 (CD44 molecule (IN blood group))
- DYRK3 (dual specificity tyrosine phosphorylation regulated kinase 3)
- PLAU (plasminogen activator, urokinase)
- IL12A (interleukin 12A)
- ALOX5 (arachidonate 5-lipoxygenase)
- CASP1 (caspase 1)
- FCGR3B (Fc gamma receptor IIIb)
- FASLG (Fas ligand)
- PRF1 (perforin 1)
- MARCO (macrophage receptor with collagenous structure)
- MBL2 (mannose binding lectin 2)
- TNFSF13B (TNF superfamily member 13b)
- NLRP3 (NLR family pyrin domain containing 3)
- ARRB2 (arrestin beta 2)
- FCGR2A (Fc gamma receptor IIa)
- PLG (plasminogen)
- CASP8 (caspase 8)
- TGFB1 (transforming growth factor beta 1)
- CD82 (CD82 molecule)
- CLEC6A (C-type lectin domain containing 6A)
- FCGR2B (Fc gamma receptor IIb)
- TNFSF13 (TNF superfamily member 13)
- TNF (tumor necrosis factor)
- FCGR3A (Fc gamma receptor IIIa)
- SELL (selectin L)
- PRKCA (protein kinase C alpha)
